# UUCCUGG

Organism: Gallus gallus
Source: miEAA, miRBase Seed family mature

microRNAs (1):
- gga-miR-145-3p
